Organism: Homo sapiens
Source: DisGeNET, all sources
Class: Disease or Syndrome

Score 0.3 or more (2):
- KYNU (kynureninase)
- HAAO (3-hydroxyanthranilate 3,4-dioxygenase)

Score below 0.1, mostly text-mined (55):
HTC2 PIGN PIGT CHD7 CREBBP EP300 GPC3 HCFC1 DERL2 ACVR1 BRCA1 DHCR7 FGFR1 FOXF1 FLNA GLI2 FOXA2 KCNMA1 MAT1A MECP2 MYCN PIGA PRODH TRPC5 KDM6A
WNT5A XIC XIST ZNF148 RNF112 KMT2D DLK1 TNFRSF11A RECQL4 ZEB2 MED12 EDIL3 SEMA3A STAG2 SULF1 B3GAT3 DACT1 MAGEL2 MEG3 ENOSF1 TASP1 PIGV HDAC8 ASH1L FTO
SLCO5A1 GSC SF3B2 ASXL1 CTU2

Disease: Congenital malformation syndrome
UMLS: C1302790
